Organism: Rattus norvegicus
Source: miEAA, miRWalk GO mature

microRNAs (1):
- rno-miR-375-3p

microRNA set: GO0045254 pyruvate dehydrogenase complex
